# ACUGCAU

Organism: Homo sapiens
Source: miEAA, miRBase Seed family mature

microRNAs (2):
- hsa-miR-217-5p
- hsa-miR-6807-3p
